Epithelial progenitor cell, Kidney, Corticotroph tumor
Homo sapiens, CellMarker 2.0

Cell Ontology: CL:0000158
Papers: A human ACTH-secreting corticotroph tumoroid model: Novel Human ACTH-Secreting Tumor Cell in vitro Model. EBioMedicine 2021 (PMID 33773184)
Tissue: Kidney
Condition: Corticotroph tumor

Marker genes (2):
- EPCAM (epithelial cell adhesion molecule): experiment (PMID 33773184)
- KRT8 (keratin 8): experiment (PMID 33773184)
